GO term: phosphoglycerate mutase activity
Species: Pseudomonas aeruginosa PAO1
Database: Gene Ontology annotations
Description: Catalysis of the reaction: (2R)-2-phosphoglycerate = (2R)-3-phosphoglycerate.
Identifier: GO:0004619
Synonyms: PGM
Parent terms: is a intramolecular phosphotransferase activity
Aspect: molecular function
Evidence codes: IBA biological aspect of ancestor; IEA electronic annotation

Genes annotated directly (1):
- pgm (2,3-bisphosphoglycerate-independent phosphoglycerate mutase): enables, IEA; IBA
